GO term: club cell differentiation
Species: Bos taurus
Database: Gene Ontology annotations
Description: The process in which a relatively unspecialized cell acquires specialized features of a club cell. A club cell is an unciliated epithelial cell found in the respiratory and terminal bronchioles.
Identifier: GO:0060486
Synonyms: Clara cell differentiation
Parent terms: is a lung epithelial cell differentiation
Aspect: biological process
Evidence codes: ISS sequence or structural similarity

Genes annotated directly (1):
- NFIB (nuclear factor I B): involved in, ISS
